Organism: Homo sapiens
Source: Gene Ontology annotations
Aspect: biological process
Evidence codes: IEA electronic annotation; ISS sequence or structural similarity

Genes annotated directly (2):
- ATP2B4 (ATPase plasma membrane Ca2+ transporting 4): involved in, ISS; IEA
- ROCK2 (Rho associated coiled-coil containing protein kinase 2): involved in, ISS (occurs in aortic endothelial cell)

Further genes annotated to more specific terms (45):
- AGRN (agrin)
- CDK5R1 (cyclin dependent kinase 5 regulatory subunit 1)
- CHRM1 (cholinergic receptor muscarinic 1)
- CHRM2 (cholinergic receptor muscarinic 2)
- CHRM3 (cholinergic receptor muscarinic 3)
- CHRM4 (cholinergic receptor muscarinic 4)
- CHRM5 (cholinergic receptor muscarinic 5)
- CHRNA1 (cholinergic receptor nicotinic alpha 1 subunit)
- CHRNA10 (cholinergic receptor nicotinic alpha 10 subunit)
- CHRNA2 (cholinergic receptor nicotinic alpha 2 subunit)
- CHRNA3 (cholinergic receptor nicotinic alpha 3 subunit)
- CHRNA4 (cholinergic receptor nicotinic alpha 4 subunit)
- CHRNA5 (cholinergic receptor nicotinic alpha 5 subunit)
- CHRNA6 (cholinergic receptor nicotinic alpha 6 subunit)
- CHRNA7 (cholinergic receptor nicotinic alpha 7 subunit)
- CHRNA9 (cholinergic receptor nicotinic alpha 9 subunit)
- CHRNB1 (cholinergic receptor nicotinic beta 1 subunit)
- CHRNB2 (cholinergic receptor nicotinic beta 2 subunit)
- CHRNB3 (cholinergic receptor nicotinic beta 3 subunit)
- CHRNB4 (cholinergic receptor nicotinic beta 4 subunit)
- CHRND (cholinergic receptor nicotinic delta subunit)
- CHRNE (cholinergic receptor nicotinic epsilon subunit)
- CHRNG (cholinergic receptor nicotinic gamma subunit)
- GNA11 (G protein subunit alpha 11)
- GNA15 (G protein subunit alpha 15)
- GNAQ (G protein subunit alpha q)
- GNB1 (G protein subunit beta 1)
- GRK2 (G protein-coupled receptor kinase 2)
- HRH3 (histamine receptor H3)
- HRH4 (histamine receptor H4)
- ITPR1 (inositol 1,4,5-trisphosphate receptor type 1)
- LY6E (lymphocyte antigen 6 family member E)
- LY6G6D (lymphocyte antigen 6 family member G6D)
- LY6G6E (lymphocyte antigen 6 family member G6E (pseudogene))
- LY6H (lymphocyte antigen 6 family member H)
- LY6S (lymphocyte antigen 6 family member S)
- LYNX1 (Ly6/neurotoxin 1)
- LYPD1 (LY6/PLAUR domain containing 1)
- OPRM1 (opioid receptor mu 1)
- PLCB1 (phospholipase C beta 1)
- PRKCB (protein kinase C beta)
- PSCA (prostate stem cell antigen)
- RGS10 (regulator of G protein signaling 10)
- RGS8 (regulator of G protein signaling 8)
- SLURP2 (secreted LY6/PLAUR domain containing 2)

GO term: cellular response to acetylcholine
Any process that results in a change in state or activity of a cell (in terms of movement, secretion, enzyme production, gene expression, etc.) as a result of an acetylcholine stimulus.
Identifier: GO:1905145
Parent terms: is a cellular response to nitrogen compound; is a cellular response to oxygen-containing compound; is a response to acetylcholine
Child terms with annotated genes: acetylcholine receptor signaling pathway (45)
